endocytic vesicle lumen
Homo sapiens, Harmonizome dataset GO Cellular Component Annotations 2025

The volume enclosed by the membrane of an endocytic vesicle. (Gene Ontology, GO_0071682)

Link: http://amigo.geneontology.org/amigo/term/GO:0071682
Set type: cellular component
Association: gene-cellular component associations from curated gene annotations
Measurement: association by literature curation

Genes (22):
- APOA1 (apolipoprotein A1)
- APOB (apolipoprotein B)
- APOE (apolipoprotein E)
- CALR (calreticulin)
- CSF3 (colony stimulating factor 3)
- CTSL (cathepsin L)
- DLC1 (DLC1 Rho GTPase activating protein)
- GNLY (granulysin)
- HBA1 (hemoglobin subunit alpha 1)
- HBB (hemoglobin subunit beta)
- HGS (hepatocyte growth factor-regulated tyrosine kinase substrate)
- HPX (hemopexin)
- HSP90AA1 (heat shock protein 90 alpha family class A member 1)
- HSP90B1 (heat shock protein 90 beta family member 1)
- HSPH1 (heat shock protein family H (Hsp110) member 1)
- HYOU1 (hypoxia up-regulated 1)
- LTF (lactotransferrin)
- MPO (myeloperoxidase)
- PGLYRP1 (peptidoglycan recognition protein 1)
- SAA2 (serum amyloid A2)
- SCGB3A2 (secretoglobin family 3A member 2)
- SPARC (secreted protein acidic and cysteine rich)
